# catecholaminergic polymorphic ventricular tachycardia 5

Organism: Mus musculus
Source: Alliance of Genome Resources disease annotations
Evidence codes: IEA electronic annotation

A catecholaminergic polymorphic ventricular tachycardia that is characterized by autosomal recessive inheritance and has material basis in homozygous or compound heterozygous mutation in the TRDN gene on chromosome 6q22.

Associated genes (1):
- Trdn (triadin): implicated via orthology, IEA based on TRDN (Hsa)

Identifier: DOID:0060679
Synonyms: CARDAR; cardiac arrhythmia syndrome, with or without skeletal muscle weakness; catecholaminergic polymorphic ventricular tachycardia 5, with or without muscle weakness; CPVT5; CVPT5
Parent terms: is a catecholaminergic polymorphic ventricular tachycardia; is a Muscle Weakness
